Potassium Channels
Homo sapiens, Harmonizome dataset Reactome Pathways 2024

Link: https://reactome.org/PathwayBrowser/#/R-HSA-1296071
Set type: pathway
Association: protein-pathway associations from curated pathways
Measurement: association by literature curation

Genes (103):
- GNG10 (G protein subunit gamma 10)
- GABBR1 (gamma-aminobutyric acid type B receptor subunit 1)
- KCNS3 (potassium voltage-gated channel modifier subfamily S member 3)
- KCNA7 (potassium voltage-gated channel subfamily A member 7)
- KCNAB1 (potassium voltage-gated channel subfamily A regulatory beta subunit 1)
- KCNV1 (potassium voltage-gated channel modifier subfamily V member 1)
- GNG12 (G protein subunit gamma 12)
- KCNB2 (potassium voltage-gated channel subfamily B member 2)
- KCNQ5 (potassium voltage-gated channel subfamily Q member 5)
- KCNA2 (potassium voltage-gated channel subfamily A member 2)
- KCNN2 (potassium calcium-activated channel subfamily N member 2)
- KCNN1 (potassium calcium-activated channel subfamily N member 1)
- KCNH6 (potassium voltage-gated channel subfamily H member 6)
- KCNJ5 (potassium inwardly rectifying channel subfamily J member 5)
- GNG11 (G protein subunit gamma 11)
- KCNQ4 (potassium voltage-gated channel subfamily Q member 4)
- GNG13 (G protein subunit gamma 13)
- KCNK6 (potassium two pore domain channel subfamily K member 6)
- KCNG1 (potassium voltage-gated channel modifier subfamily G member 1)
- GNG3 (G protein subunit gamma 3)
- HCN3 (hyperpolarization activated cyclic nucleotide gated potassium channel 3)
- KCNC3 (potassium voltage-gated channel subfamily C member 3)
- KCNN4 (potassium calcium-activated channel subfamily N member 4)
- KCNK3 (potassium two pore domain channel subfamily K member 3)
- GNG2 (G protein subunit gamma 2)
- KCNJ2 (potassium inwardly rectifying channel subfamily J member 2)
- KCNC4 (potassium voltage-gated channel subfamily C member 4)
- KCNMB1 (potassium calcium-activated channel subfamily M regulatory beta subunit 1)
- KCNF1 (potassium voltage-gated channel modifier subfamily F member 1)
- GNB1 (G protein subunit beta 1)
- KCNAB3 (potassium voltage-gated channel subfamily A regulatory beta subunit 3)
- GNB4 (G protein subunit beta 4)
- KCNQ2 (potassium voltage-gated channel subfamily Q member 2)
- KCNG2 (potassium voltage-gated channel modifier subfamily G member 2)
- KCNK10 (potassium two pore domain channel subfamily K member 10)
- KCNH8 (potassium voltage-gated channel subfamily H member 8)
- KCNJ8 (potassium inwardly rectifying channel subfamily J member 8)
- GNB5 (G protein subunit beta 5)
- KCNH3 (potassium voltage-gated channel subfamily H member 3)
- KCNA1 (potassium voltage-gated channel subfamily A member 1)
- KCNJ9 (potassium inwardly rectifying channel subfamily J member 9)
- KCNK16 (potassium two pore domain channel subfamily K member 16)
- GNB3 (G protein subunit beta 3)
- KCNC2 (potassium voltage-gated channel subfamily C member 2)
- HCN1 (hyperpolarization activated cyclic nucleotide gated potassium channel 1)
- KCNAB2 (potassium voltage-gated channel subfamily A regulatory beta subunit 2)
- KCNA6 (potassium voltage-gated channel subfamily A member 6)
- ABCC8 (ATP binding cassette subfamily C member 8)
- GNB2 (G protein subunit beta 2)
- KCNJ16 (potassium inwardly rectifying channel subfamily J member 16)
- KCNA3 (potassium voltage-gated channel subfamily A member 3)
- KCNQ3 (potassium voltage-gated channel subfamily Q member 3)
- KCNN3 (potassium calcium-activated channel subfamily N member 3)
- HCN2 (hyperpolarization activated cyclic nucleotide gated potassium and sodium channel 2)
- GNGT2 (G protein subunit gamma transducin 2)
- GNG4 (G protein subunit gamma 4)
- KCNJ14 (potassium inwardly rectifying channel subfamily J member 14)
- KCNJ11 (potassium inwardly rectifying channel subfamily J member 11)
- GNG7 (G protein subunit gamma 7)
- KCNJ4 (potassium inwardly rectifying channel subfamily J member 4)
- KCND3 (potassium voltage-gated channel subfamily D member 3)
- KCNMB3 (potassium calcium-activated channel subfamily M regulatory beta subunit 3)
- KCNG3 (potassium voltage-gated channel modifier subfamily G member 3)
- KCNK7 (potassium two pore domain channel subfamily K member 7)
- HCN4 (hyperpolarization activated cyclic nucleotide gated potassium channel 4)
- KCNH2 (potassium voltage-gated channel subfamily H member 2)
- KCNJ6 (potassium inwardly rectifying channel subfamily J member 6)
- KCNH7 (potassium voltage-gated channel subfamily H member 7)
- KCNB1 (potassium voltage-gated channel subfamily B member 1)
- KCND1 (potassium voltage-gated channel subfamily D member 1)
- KCNK4 (potassium two pore domain channel subfamily K member 4)
- KCNA5 (potassium voltage-gated channel subfamily A member 5)
- KCNMB4 (potassium calcium-activated channel subfamily M regulatory beta subunit 4)
- KCNS1 (potassium voltage-gated channel modifier subfamily S member 1)
- KCNJ3 (potassium inwardly rectifying channel subfamily J member 3)
- KCND2 (potassium voltage-gated channel subfamily D member 2)
- KCNK17 (potassium two pore domain channel subfamily K member 17)
- KCNK9 (potassium two pore domain channel subfamily K member 9)
- GNGT1 (G protein subunit gamma transducin 1)
- KCNK18 (potassium two pore domain channel subfamily K member 18)
- KCNQ1 (potassium voltage-gated channel subfamily Q member 1)
- KCNJ15 (potassium inwardly rectifying channel subfamily J member 15)
- KCNJ10 (potassium inwardly rectifying channel subfamily J member 10)
- KCNV2 (potassium voltage-gated channel modifier subfamily V member 2)
- GABBR2 (gamma-aminobutyric acid type B receptor subunit 2)
- KCNK1 (potassium two pore domain channel subfamily K member 1)
- GNG5 (G protein subunit gamma 5)
- KCNH5 (potassium voltage-gated channel subfamily H member 5)
- KCNS2 (potassium voltage-gated channel modifier subfamily S member 2)
- KCNJ12 (potassium inwardly rectifying channel subfamily J member 12)
- KCNA4 (potassium voltage-gated channel subfamily A member 4)
- KCNH4 (potassium voltage-gated channel subfamily H member 4)
- KCNJ1 (potassium inwardly rectifying channel subfamily J member 1)
- KCNMA1 (potassium calcium-activated channel subfamily M alpha 1)
- GNG8 (G protein subunit gamma 8)
- KCNH1 (potassium voltage-gated channel subfamily H member 1)
- KCNK2 (potassium two pore domain channel subfamily K member 2)
- KCNA10 (potassium voltage-gated channel subfamily A member 10)
- KCNK13 (potassium two pore domain channel subfamily K member 13)
- KCNMB2 (potassium calcium-activated channel subfamily M regulatory beta subunit 2)
- KCNG4 (potassium voltage-gated channel modifier subfamily G member 4)
- KCNC1 (potassium voltage-gated channel subfamily C member 1)
- ABCC9 (ATP binding cassette subfamily C member 9)
